Organism: Mus musculus
Source: miEAA, miRTarBase mature

microRNAs (6):
mmu-miR-324-3p, mmu-miR-340-5p, mmu-miR-19b-3p, mmu-miR-190a-5p, mmu-miR-17-5p, mmu-let-7b-5p

microRNA set: Skil
